PMC6343723-kcbt-20-02-1523849-s001.docx-0-ABL1 ABL1
Homo sapiens, Enrichr library Rummagene kinases

Study: PMC6343723
Set type: gene sets mined from supplementary tables of open-access papers
Resource: https://rummagene.com/

Genes (20):
- ABL2 (ABL proto-oncogene 2, non-receptor tyrosine kinase)
- AKT1 (AKT serine/threonine kinase 1)
- AKT2 (AKT serine/threonine kinase 2)
- AKT3 (AKT serine/threonine kinase 3)
- ALK (ALK receptor tyrosine kinase)
- APC (APC regulator of Wnt signaling pathway)
- AR (androgen receptor)
- ARAF (A-Raf proto-oncogene, serine/threonine kinase)
- ARFRP1 (ARF related protein 1)
- ARID1A (AT-rich interaction domain 1A)
- ATM (ATM serine/threonine kinase)
- ATR (ATR checkpoint kinase)
- AURKA (aurora kinase A)
- AURKB (aurora kinase B)
- BAP1 (BRCA1 associated deubiquitinase 1)
- BCL2 (BCL2 apoptosis regulator)
- BCL2A1 (BCL2 related protein A1)
- BCL2L1 (BCL2 like 1)
- BCL2L2 (BCL2 like 2)
- BCL6 (BCL6 transcription repressor)
